# mitogen-activated protein kinase kinase kinase binding

Organism: Rattus norvegicus
Source: Gene Ontology annotations
Aspect: molecular function
Evidence codes: IBA biological aspect of ancestor; IDA direct assay; IEA electronic annotation; IPI physical interaction; ISO sequence orthology

Binding to a mitogen-activated protein kinase kinase kinase, a protein that can phosphorylate a MAP kinase kinase.

Genes annotated directly (16):
- Cav2 (caveolin 2): enables, IPI with Mapk3 PMID:20455999
- Cdc37 (cell division cycle 37, HSP90 cochaperone): enables, IPI with RGD:737596 PMID:16335536
- Cdc42 (cell division cycle 42): enables, IPI with Map3k11 PMID:17161586
- Dixdc1 (DIX domain containing 1): enables, IDA PMID:19339625
- Map2k1 (mitogen activated protein kinase kinase 1): enables, IPI with Map3k1 PMID:16006144; IDA PMID:7565670
- Map2k7 (mitogen activated protein kinase kinase 7): enables, IPI with Map3k5 PMID:14575811; IPI with Map3k11 PMID:14575811; IPI with Map3k1 PMID:16006144
- Mapk1 (mitogen activated protein kinase 1): enables, IPI with Map3k1 PMID:12049732
- Mapk8ip1 (mitogen-activated protein kinase 8 interacting protein 1): enables, IPI with Map3k11 PMID:17348686
- Mapk9 (mitogen-activated protein kinase 9): enables, IPI with Map3k1 PMID:16006144
- Ppara (peroxisome proliferator activated receptor alpha): enables, IPI with Map3k7 PMID:28821620
- Ppp5c (protein phosphatase 5, catalytic subunit): enables, IPI with UniProtKB:Q99683 PMID:20674765
- Sash1 (SAM and SH3 domain containing 1): enables, IBA; IEA; ISO
- Tgfbr2 (transforming growth factor, beta receptor 2): enables, IPI with RGD:1319783 PMID:16360132
- Traf2 (Tnf receptor-associated factor 2): enables, IPI with Map3k5 PMID:12050113; IPI with Map3k5 (happens during response to endoplasmic reticulum stress) PMID:12050113
- Trim72 (tripartite motif containing 72): enables, IPI with Map3k7 PMID:30760025
- Trim8 (tripartite motif-containing 8): enables, IPI with Map3k7 PMID:27956576

Genes annotated directly: enables, ISO (6):
- Tcf3 (transcription factor 3)
- Mapk8ip3 (mitogen-activated protein kinase 8 interacting protein 3)
- Marveld3 (MARVEL domain containing 3)
- Ror2 (receptor tyrosine kinase-like orphan receptor 2)
- Map4k2 (mitogen activated protein kinase kinase kinase kinase 2)
- Dab2ip (DAB2 interacting protein)

Genes annotated directly: enables, IEA; ISO (4):
- Map3k11 (mitogen-activated protein kinase kinase kinase 11)
- Ppef2 (protein phosphatase with EF-hand domain 2)
- Dazap2 (DAZ associated protein 2)
- Stk38 (serine/threonine kinase 38)

Identifier: GO:0031435
Synonyms: MAPKKK binding
Parent terms: is a protein kinase binding
